RFX2 (Homo sapiens): relations recorded in MSigDB transcription factor motif sets

RFX2 has its expression controlled by KAT2B; MIF; SP1.